Organism: Homo sapiens
Source: TISSUES (Jensen lab), knowledge channel; confidence from 1 to 5
Aspect: BrendaTissueOBO

Genes annotated directly: confidence 4, UniProtKB-RC (4):
- MYLK3 (myosin light chain kinase 3)
- NOS2 (nitric oxide synthase 2)
- OBSCN (obscurin, cytoskeletal calmodulin and titin-interacting RhoGEF)
- SLC16A12 (solute carrier family 16 member 12)

Term: parenchyma
The tissue characteristic of an organ, as distinguished from associated connective or supporting tissues.
Identifier: BTO:0001539
Parent terms: part of viscus
